telomere maintenance in response to DNA damage
Arabidopsis thaliana, Gene Ontology annotations

Any process that occur in response to the presence of critically short or damaged telomeres.

Identifier: GO:0043247
Synonyms: DNA damage response, telomere maintenance
Parent terms: is a telomere maintenance; is a DNA damage response
Aspect: biological process
Evidence codes: TAS traceable author statement

Genes annotated directly (2):
- ATM (Serine/Threonine-kinase ATM-like protein): acts upstream of or within, TAS PMID:16166376
- ATR (Ataxia telangiectasia-mutated and RAD3-like protein): acts upstream of or within, TAS PMID:16166376
